Organism: Arabidopsis thaliana
Source: Plant Cistrome DAP-seq (O'Malley et al. 2016) (part 1 of 2)
Assay: DAP-seq on PCR-amplified, unmethylated leaf genomic DNA
Peaks: 23342
Target rule: peak summit from 1,000 bp upstream to 200 bp downstream of the gene start

Genes with a peak near their start (6152):
3BETAHSD/D1, 5-FCL, 5PTase12, A/N-InvD, AACT1, AAE15, AAE17, AAO3, AAP3, AAP4, AAPT1, AARE, AATP1, ABAP1, ABCA10, ABCA11, ABCA12, ABCA3, ABCA5, ABCA6, ABCA8, ABCA9, ABCB1, ABCB13, ABCB17,
ABCB20, ABCB3, ABCC10, ABCC4, ABCE3, ABCF2, ABCF3, ABCG14, ABCG16, ABCG17, ABCG18, ABCG26, ABCG27, ABCG29, ABCG3, ABCG35, ABCG37, ABCG41, ABCG5, ABCI1, ABCI16, ABCI19, ABF3, ABI5, ABIL1,
ABIL3, ABO6, ABP1, ABS2, ACA10, ACA2, ACBP2, ACD1, ACD32.1, ACHT1, ACHT3, ACHT5, ACLA-1, ACLB-2, ACP1, ACP4, ACR3, ACR4, ACR6, ACR8, ACS8, ACT11, ACT9, ACX3, ACX4,
ACX5, ACYB-2, ADF2, ADF4, ADF5, ADG1, ADNT1, ADR1-L2, ADS4, AE7, AFO, AGC1.5, AGC2-1, AGD8, AGL101, AGL105, AGL30, AGL44, AGL50, AGL51, AGL52, AGL55, AGL67, AGL78, AGL83,
AGL85, AGL86, AGL87, AGL94, AGL97, AGL99, AGO1, AGO2, AGO3, AGO6, AGP14, AGP22, AGP30, AGP9, AHL18, AHP2, AIG1, AIL7, AIP3, AIRP1, AIRP2, AK3, AKR2B, AKR4C11, AKR4C8,
AKRP, AL1, AL7, ALA2, ALDH2B4, ALDH2B7, ALDH3F1, ALDH3H1, ALDH3I1, ALF4, ALG3, ALMT1, ALP, ALPHA-SNAP2, AMT1;3, AMT1;5, AMY1, ANAC087, ANN5, ANNAT4, ANNAT7, ANNAT8, ANX2, AO1, AOC1,
AOP1, AOX1B, AOX1C, APC1, APC7, APD2, APEM9, APG10, APG3, APG5, APK2A, APL4, APRR8, APTX, APX3, APX5, APX6, APY1, ARA-2, ARA1, ARAB-1, ARABIDILLO-1, ARCK1, ARF11, ARF16,
ARFA1D, ARFD1A, ARGAH1, ARGOS, ARI10, ARI14, ARI16, ARI9, ARK2, ARLA1C, ARLA1D, ARO1, ARO3, ARO4, ARP4A, ARP7, ARPC3, ARR7, ASAT1, ASE3, ASG8, ASHR2, ASL1, ASML2, ASN3,
ASP1, ASP4, ASY3, AT-HSFA5, AT-HSFB2B, AT1G01150, AT1G01170, AT1G01180, AT1G01260, AT1G01305, AT1G01390, AT1G01400, AT1G01453, AT1G01471, AT1G01730, AT1G01880, AT1G01890, AT1G02210, AT1G02290, AT1G02300, AT1G02380, AT1G02540, AT1G02550, AT1G02570, AT1G02575,
AT1G02590, AT1G02660, AT1G02670, AT1G02965, AT1G03050, AT1G03070, AT1G03230, AT1G03260, AT1G03270, AT1G03290, AT1G03370, AT1G03510, AT1G03610, AT1G03620, AT1G03660, AT1G03670, AT1G03820, AT1G03960, AT1G03982, AT1G03990, AT1G04030, AT1G04290, AT1G04295, AT1G04340, AT1G04390,
AT1G04645, AT1G04650, AT1G04680, AT1G04910, AT1G04930, AT1G04945, AT1G04990, AT1G05070, AT1G05205, AT1G05210, AT1G05270, AT1G05330, AT1G05370, AT1G05410, AT1G05510, AT1G05562, AT1G05670, AT1G05675, AT1G05700, AT1G05720, AT1G05740, AT1G05925, AT1G05930, AT1G05960, AT1G05990,
AT1G06050, AT1G06070, AT1G06090, AT1G06100, AT1G06148, AT1G06330, AT1G06440, AT1G06450, AT1G06550, AT1G06580, AT1G06630, AT1G06645, AT1G06650, AT1G06710, AT1G06923, AT1G06925, AT1G07040, AT1G07120, AT1G07190, AT1G07450, AT1G07460, AT1G07500, AT1G07550, AT1G07560, AT1G07615,
AT1G07730, AT1G07740, AT1G07840, AT1G07860, AT1G07870, AT1G08005, AT1G08040, AT1G08170, AT1G08230, AT1G08315, AT1G08670, AT1G08790, AT1G08800, AT1G08910, AT1G09010, AT1G09060, AT1G09150, AT1G09170, AT1G09176, AT1G09190, AT1G09300, AT1G09310, AT1G09400, AT1G09410, AT1G09480,
AT1G09740, AT1G09750, AT1G09820, AT1G09870, AT1G09880, AT1G09920, AT1G10020, AT1G10040, AT1G10050, AT1G10095, AT1G10190, AT1G10220, AT1G10320, AT1G10330, AT1G10340, AT1G10350, AT1G10530, AT1G10610, AT1G10690, AT1G10790, AT1G10810, AT1G10880, AT1G11030, AT1G11090, AT1G11200,
AT1G11240, AT1G11330, AT1G11362, AT1G11630, AT1G11640, AT1G11684, AT1G11850, AT1G11860, AT1G11930, AT1G11960, AT1G11970, AT1G12020, AT1G12030, AT1G12130, AT1G12150, AT1G12160, AT1G12211, AT1G12540, AT1G12790, AT1G12800, AT1G12855, AT1G12870, AT1G12890, AT1G12938, AT1G12960,
AT1G12990, AT1G13050, AT1G13160, AT1G13200, AT1G13310, AT1G13340, AT1G13380, AT1G13480, AT1G13485, AT1G13500, AT1G13520, AT1G13540, AT1G13570, AT1G13640, AT1G13670, AT1G13820, AT1G13920, AT1G13930, AT1G13970, AT1G13990, AT1G14060, AT1G14160, AT1G14210, AT1G14220, AT1G14270,
AT1G14310, AT1G14686, AT1G14688, AT1G14710, AT1G14820, AT1G14890, AT1G14950, AT1G14970, AT1G15385, AT1G15590, AT1G15680, AT1G15770, AT1G15790, AT1G15885, AT1G15890, AT1G16000, AT1G16225, AT1G16260, AT1G16270, AT1G16290, AT1G16320, AT1G16560, AT1G16570, AT1G16680, AT1G16705,
AT1G16800, AT1G16830, AT1G16858, AT1G16860, AT1G16940, AT1G17030, AT1G17430, AT1G17620, AT1G17670, AT1G17790, AT1G17820, AT1G17910, AT1G18060, AT1G18160, AT1G18210, AT1G18265, AT1G18360, AT1G18460, AT1G18760, AT1G18900, AT1G18910, AT1G18960, AT1G18980, AT1G19020, AT1G19040,
AT1G19110, AT1G19210, AT1G19310, AT1G19320, AT1G19370, AT1G19410, AT1G19470, AT1G19485, AT1G19530, AT1G19690, AT1G19835, AT1G19900, AT1G19970, AT1G19980, AT1G19990, AT1G20015, AT1G20070, AT1G20100, AT1G20110, AT1G20120, AT1G20130, AT1G20132, AT1G20170, AT1G20180, AT1G20210,
AT1G20370, AT1G20410, AT1G20500, AT1G20520, AT1G20530, AT1G20540, AT1G20550, AT1G20570, AT1G20750, AT1G20760, AT1G20800, AT1G20823, AT1G20920, AT1G21065, AT1G21280, AT1G21281, AT1G21320, AT1G21323, AT1G21340, AT1G21395, AT1G21440, AT1G21470, AT1G21480, AT1G21500, AT1G21520,
AT1G21528, AT1G21529, AT1G21580, AT1G21695, AT1G21925, AT1G22065, AT1G22200, AT1G22270, AT1G22290, AT1G22430, AT1G22480, AT1G22570, AT1G22630, AT1G22651, AT1G22700, AT1G22900, AT1G22910, AT1G22960, AT1G23000, AT1G23040, AT1G23050, AT1G23052, AT1G23149, AT1G23150, AT1G23160,
AT1G23250, AT1G23270, AT1G23340, AT1G23450, AT1G23510, AT1G23520, AT1G23530, AT1G23560, AT1G23570, AT1G23590, AT1G23600, AT1G23690, AT1G23710, AT1G23830, AT1G23840, AT1G23880, AT1G24010, AT1G24147, AT1G24200, AT1G24210, AT1G24220, AT1G24230, AT1G24267, AT1G24420, AT1G24430,
AT1G24575, AT1G25320, AT1G25472, AT1G25480, AT1G25550, AT1G26218, AT1G26300, AT1G26320, AT1G26390, AT1G26410, AT1G26430, AT1G26490, AT1G26500, AT1G26520, AT1G26550, AT1G26650, AT1G26680, AT1G26690, AT1G26720, AT1G26730, AT1G26790, AT1G26795, AT1G26797, AT1G26798, AT1G26800,
AT1G26970, AT1G27000, AT1G27050, AT1G27090, AT1G27100, AT1G27110, AT1G27220, AT1G27240, AT1G27260, AT1G27400, AT1G27470, AT1G27480, AT1G27690, AT1G27700, AT1G27850, AT1G27890, AT1G27990, AT1G28000, AT1G28020, AT1G28040, AT1G28070, AT1G28260, AT1G28281, AT1G28410, AT1G28580,
AT1G28630, AT1G28690, AT1G28695, AT1G28700, AT1G28860, AT1G28870, AT1G28880, AT1G29120, AT1G29200, AT1G29210, AT1G29220, AT1G29240, AT1G29250, AT1G29290, AT1G29418, AT1G29420, AT1G29465, AT1G29470, AT1G29520, AT1G29580, AT1G29640, AT1G29720, AT1G29740, AT1G29770, AT1G29785,
AT1G29790, AT1G30020, AT1G30050, AT1G30060, AT1G30350, AT1G30440, AT1G30475, AT1G30590, AT1G30600, AT1G30630, AT1G30640, AT1G30670, AT1G30750, AT1G30755, AT1G30757, AT1G30760, AT1G30830, AT1G30910, AT1G31130, AT1G31370, AT1G31390, AT1G31460, AT1G31490, AT1G31520, AT1G31550,
AT1G31670, AT1G31690, AT1G31710, AT1G31772, AT1G31870, AT1G31950, AT1G31960, AT1G32140, AT1G32160, AT1G32172, AT1G32250, AT1G32430, AT1G32470, AT1G32570, AT1G32600, AT1G32740, AT1G32860, AT1G32880, AT1G32910, AT1G32920, AT1G32975, AT1G33050, AT1G33230, AT1G33290, AT1G33350,
AT1G33360, AT1G33440, AT1G33490, AT1G33500, AT1G33530, AT1G33600, AT1G33670, AT1G33710, AT1G33750, AT1G33820, AT1G33840, AT1G33930, AT1G34030, AT1G34050, AT1G34060, AT1G34070, AT1G34110, AT1G34220, AT1G34270, AT1G34350, AT1G34420, AT1G34490, AT1G34575, AT1G34580, AT1G35220,
AT1G35350, AT1G35430, AT1G36070, AT1G36230, AT1G36240, AT1G36320, AT1G36730, AT1G36732, AT1G36990, AT1G36992, AT1G37000, AT1G37007, AT1G41920, AT1G42120, AT1G42680, AT1G43010, AT1G43600, AT1G43610, AT1G43680, AT1G43760, AT1G44030, AT1G44080, AT1G44125, AT1G44130, AT1G44180,
AT1G44780, AT1G44960, AT1G45238, AT1G45240, AT1G45243, AT1G45248, AT1G45545, AT1G45688, AT1G46840, AT1G46912, AT1G47280, AT1G47400, AT1G47495, AT1G47570, AT1G47578, AT1G47680, AT1G48060, AT1G48190, AT1G48195, AT1G48210, AT1G48230, AT1G48400, AT1G48430, AT1G48440, AT1G48490,
AT1G48510, AT1G48610, AT1G48780, AT1G48953, AT1G48970, AT1G49010, AT1G49110, AT1G49210, AT1G49250, AT1G49260, AT1G49280, AT1G49350, AT1G49390, AT1G49560, AT1G49650, AT1G49830, AT1G49832, AT1G49870, AT1G49900, AT1G49980, AT1G49990, AT1G50000, AT1G50070, AT1G50080, AT1G50100,
AT1G50120, AT1G50220, AT1G50390, AT1G50400, AT1G50570, AT1G50630, AT1G50670, AT1G50680, AT1G50690, AT1G50790, AT1G50830, AT1G50870, AT1G50890, AT1G50930, AT1G50980, AT1G51035, AT1G51055, AT1G51120, AT1G51130, AT1G51200, AT1G51400, AT1G51410, AT1G51430, AT1G51560, AT1G51840,
AT1G51860, AT1G51890, AT1G51900, AT1G52050, AT1G52110, AT1G52170, AT1G52220, AT1G52310, AT1G52315, AT1G52320, AT1G52325, AT1G52330, AT1G52350, AT1G52360, AT1G52390, AT1G52415, AT1G52430, AT1G52450, AT1G52460, AT1G52490, AT1G52550, AT1G52590, AT1G52600, AT1G52615, AT1G52618,
AT1G52660, AT1G52780, AT1G52790, AT1G52820, AT1G52855, AT1G52860, AT1G52870, AT1G52910, AT1G52930, AT1G53060, AT1G53200, AT1G53220, AT1G53233, AT1G53366, AT1G53550, AT1G53640, AT1G53660, AT1G53705, AT1G53785, AT1G53790, AT1G53801, AT1G53815, AT1G53820, AT1G53980, AT1G54220,
AT1G54230, AT1G54445, AT1G54520, AT1G54550, AT1G54575, AT1G54720, AT1G54770, AT1G54920, AT1G55040, AT1G55045, AT1G55070, AT1G55090, AT1G55152, AT1G55160, AT1G55210, AT1G55220, AT1G55240, AT1G55290, AT1G55450, AT1G55460, AT1G55530, AT1G55615, AT1G55625, AT1G55630, AT1G55660,
AT1G55690, AT1G55760, AT1G55800, AT1G55830, AT1G56045, AT1G56060, AT1G56085, AT1G56100, AT1G56145, AT1G56270, AT1G56320, AT1G56345, AT1G56350, AT1G56380, AT1G56400, AT1G56540, AT1G56670, AT1G57550, AT1G57565, AT1G57600, AT1G57690, AT1G57720, AT1G57730, AT1G57760, AT1G57770,
AT1G57860, AT1G58007, AT1G58037, AT1G58120, AT1G58122, AT1G58225, AT1G58245, AT1G58420, AT1G59630, AT1G59725, AT1G59850, AT1G59860, AT1G59865, AT1G60240, AT1G60300, AT1G60340, AT1G60380, AT1G60420, AT1G60460, AT1G60570, AT1G60680, AT1G60700, AT1G60730, AT1G60740, AT1G60750,
AT1G60900, AT1G61065, AT1G61095, AT1G61165, AT1G61260, AT1G61350, AT1G61360, AT1G61470, AT1G61480, AT1G61540, AT1G61610, AT1G61640, AT1G61700, AT1G61710, AT1G61730, AT1G61795, AT1G61880, AT1G62130, AT1G62170, AT1G62310, AT1G62320, AT1G62520, AT1G62680, AT1G62690, AT1G62780,
AT1G62790, AT1G62820, AT1G62850, AT1G62870, AT1G62981, AT1G63100, AT1G63130, AT1G63190, AT1G63210, AT1G63300, AT1G63340, AT1G63510, AT1G63520, AT1G63522, AT1G63530, AT1G63535, AT1G63540, AT1G63550, AT1G63560, AT1G63720, AT1G63790, AT1G63855, AT1G63980, AT1G64010, AT1G64020,
AT1G64050, AT1G64107, AT1G64190, AT1G64235, AT1G64255, AT1G64330, AT1G64360, AT1G64450, AT1G64563, AT1G64620, AT1G64800, AT1G64850, AT1G64890, AT1G65070, AT1G65080, AT1G65130, AT1G65140, AT1G65150, AT1G65160, AT1G65170, AT1G65220, AT1G65230, AT1G65342, AT1G65352, AT1G65484,
AT1G65490, AT1G65550, AT1G65560, AT1G65570, AT1G65780, AT1G66110, AT1G66130, AT1G66180, AT1G66210, AT1G66420, AT1G66430, AT1G66660, AT1G66780, AT1G66810, AT1G66850, AT1G66855, AT1G66890, AT1G66920, AT1G66930, AT1G66940, AT1G67000, AT1G67148, AT1G67190, AT1G67210, AT1G67300,
AT1G67455, AT1G67460, AT1G67520, AT1G67680, AT1G67690, AT1G67700, AT1G67855, AT1G67856, AT1G67920, AT1G68200, AT1G68240, AT1G68470, AT1G68490, AT1G68500, AT1G68526, AT1G68552, AT1G68600, AT1G68730, AT1G68820, AT1G68940, AT1G69030, AT1G69070, AT1G69090, AT1G69170, AT1G69290,
AT1G69300, AT1G69350, AT1G69360, AT1G69460, AT1G69470, AT1G69480, AT1G69485, AT1G69520, AT1G69550, AT1G69570, AT1G69572, AT1G69630, AT1G69680, AT1G69890, AT1G69980, AT1G70030, AT1G70250, AT1G70340, AT1G70350, AT1G70360, AT1G70380, AT1G70400, AT1G70420, AT1G70500, AT1G70505,
AT1G70550, AT1G70570, AT1G70630, AT1G70650, AT1G70780, AT1G70782, AT1G70870, AT1G70970, AT1G71070, AT1G71140, AT1G71200, AT1G71300, AT1G71420, AT1G71430, AT1G71490, AT1G71680, AT1G71695, AT1G71780, AT1G71900, AT1G71910, AT1G71940, AT1G72010, AT1G72100, AT1G72125, AT1G72180,
AT1G72290, AT1G72340, AT1G72420, AT1G72460, AT1G72500, AT1G72620, AT1G72760, AT1G72790, AT1G72800, AT1G72900, AT1G73020, AT1G73040, AT1G73110, AT1G73240, AT1G73320, AT1G73340, AT1G73600, AT1G73630, AT1G73655, AT1G73710, AT1G73740, AT1G73750, AT1G73850, AT1G73875, AT1G73900,
AT1G73950, AT1G73970, AT1G74060, AT1G74330, AT1G74350, AT1G74360, AT1G74370, AT1G74410, AT1G74448, AT1G74450, AT1G74490, AT1G74545, AT1G74640, AT1G74770, AT1G74780, AT1G74790, AT1G74830, AT1G74870, AT1G74875, AT1G74910, AT1G75060, AT1G75070, AT1G75090, AT1G75170, AT1G75200,
AT1G75210, AT1G75230, AT1G75260, AT1G75340, AT1G75420, AT1G75550, AT1G75800, AT1G75860, AT1G75870, AT1G75960, AT1G76200, AT1G76250, AT1G76280, AT1G76360, AT1G76460, AT1G76550, AT1G76600, AT1G76630, AT1G76670, AT1G76705, AT1G76770, AT1G76830, AT1G76892, AT1G77150, AT1G77370,
AT1G77480, AT1G77570, AT1G77650, AT1G77655, AT1G77730, AT1G77750, AT1G77770, AT1G77790, AT1G77830, AT1G77840, AT1G77890, AT1G77930, AT1G77932, AT1G77940, AT1G77992, AT1G78010, AT1G78040, AT1G78110, AT1G78140, AT1G78150, AT1G78180, AT1G78190, AT1G78210, AT1G78280, AT1G78520,
AT1G78620, AT1G78720, AT1G78780, AT1G78790, AT1G78820, AT1G78840, AT1G78860, AT1G78880, AT1G78882, AT1G78890, AT1G78990, AT1G79030, AT1G79075, AT1G79080, AT1G79150, AT1G79190, AT1G79210, AT1G79390, AT1G79620, AT1G79630, AT1G79640, AT1G79950, AT1G80140, AT1G80150, AT1G80220,
AT1G80245, AT1G80290, AT1G80320, AT1G80380, AT1G80450, AT1G80530, AT1G80620, AT1G80810, AT1G80940, AT2G01010, AT2G01023, AT2G01160, AT2G01210, AT2G01554, AT2G01610, AT2G01680, AT2G01755, AT2G01800, AT2G01870, AT2G01900, AT2G01920, AT2G02370, AT2G02400, AT2G02410, AT2G02660,
AT2G02720, AT2G02890, AT2G02900, AT2G02970, AT2G03250, AT2G03380, AT2G03460, AT2G03490, AT2G03565, AT2G03570, AT2G03580, AT2G03610, AT2G03750, AT2G03790, AT2G03913, AT2G04039, AT2G04045, AT2G04410, AT2G04440, AT2G04675, AT2G04900, AT2G04920, AT2G05060, AT2G05185, AT2G05294,
AT2G05320, AT2G05330, AT2G05350, AT2G05360, AT2G05430, AT2G05580, AT2G06420, AT2G06908, AT2G07000, AT2G07020, AT2G07213, AT2G07440, AT2G07687, AT2G07795, AT2G08986, AT2G10450, AT2G10560, AT2G10975, AT2G11005, AT2G11522, AT2G12170, AT2G12475, AT2G12646, AT2G12880, AT2G12900,
AT2G12905, AT2G13272, AT2G13500, AT2G14110, AT2G14500, AT2G14635, AT2G15128, AT2G15130, AT2G15240, AT2G15300, AT2G15325, AT2G15500, AT2G15640, AT2G15670, AT2G15695, AT2G15710, AT2G15730, AT2G15740, AT2G15780, AT2G16019, AT2G16020, AT2G16190, AT2G16210, AT2G16220, AT2G16230,
AT2G16245, AT2G16300, AT2G16360, AT2G16405, AT2G16450, AT2G16460, AT2G16505, AT2G16580, AT2G16586, AT2G16668, AT2G16730, AT2G16870, AT2G16880, AT2G16881, AT2G17010, AT2G17020, AT2G17305, AT2G17360, AT2G17442, AT2G17670, AT2G17695, AT2G17710, AT2G17723, AT2G17740, AT2G17845,
AT2G17920, AT2G18180, AT2G18190, AT2G18193, AT2G18220, AT2G18245, AT2G18330, AT2G18340, AT2G18465, AT2G18480, AT2G18520, AT2G18600, AT2G18610, AT2G18620, AT2G18670, AT2G18720, AT2G18721, AT2G18780, AT2G18860, AT2G18900, AT2G18917, AT2G18920, AT2G18930, AT2G19230, AT2G19280,
AT2G19310, AT2G19410, AT2G19582, AT2G19630, AT2G19660, AT2G19700, AT2G19710, AT2G19750, AT2G19910, AT2G19920, AT2G20070, AT2G20110, AT2G20320, AT2G20440, AT2G20463, AT2G20495, AT2G20625, AT2G20635, AT2G20720, AT2G20760, AT2G20790, AT2G20805, AT2G20921, AT2G20970, AT2G21045,
AT2G21220, AT2G21290, AT2G21300, AT2G21360, AT2G21380, AT2G21390, AT2G21430, AT2G21440, AT2G21480, AT2G21510, AT2G21530, AT2G21550, AT2G21630, AT2G21640, AT2G21725, AT2G21760, AT2G21780, AT2G21820, AT2G21830, AT2G21980, AT2G22160, AT2G22345, AT2G22360, AT2G22370, AT2G22380,
AT2G22420, AT2G22520, AT2G22530, AT2G22650, AT2G22660, AT2G22795, AT2G22820, AT2G22900, AT2G22955, AT2G23020, AT2G23090, AT2G23093, AT2G23270, AT2G23390, AT2G23400, AT2G23680, AT2G23690, AT2G23830, AT2G23834, AT2G23900, AT2G23920, AT2G23945, AT2G24040, AT2G24240, AT2G24255,
AT2G24320, AT2G24330, AT2G24360, AT2G24370, AT2G24380, AT2G24390, AT2G24395, AT2G24400, AT2G24410, AT2G24420, AT2G24513, AT2G24550, AT2G24620, AT2G24680, AT2G25010, AT2G25050, AT2G25052, AT2G25169, AT2G25300, AT2G25330, AT2G25370, AT2G25482, AT2G25500, AT2G25510, AT2G25520,
AT2G25565, AT2G25670, AT2G25780, AT2G25830, AT2G25890, AT2G25970, AT2G26440, AT2G26470, AT2G26610, AT2G26695, AT2G26800, AT2G26850, AT2G26865, AT2G26940, AT2G27060, AT2G27130, AT2G27389, AT2G27390, AT2G27402, AT2G27430, AT2G27460, AT2G27505, AT2G27630, AT2G27700, AT2G27710,
AT2G27730, AT2G27740, AT2G27790, AT2G28040, AT2G28050, AT2G28105, AT2G28270, AT2G28315, AT2G28510, AT2G28590, AT2G28605, AT2G28710, AT2G28720, AT2G28810, AT2G28870, AT2G28920, AT2G28970, AT2G29020, AT2G29040, AT2G29220, AT2G29263, AT2G29290, AT2G29300, AT2G29320, AT2G29600,
AT2G29670, AT2G29710, AT2G29780, AT2G29790, AT2G29810, AT2G29820, AT2G29870, AT2G29930, AT2G29995, AT2G30115, AT2G30180, AT2G30220, AT2G30270, AT2G30380, AT2G30460, AT2G30505, AT2G30530, AT2G30550, AT2G30560, AT2G30660, AT2G30710, AT2G30840, AT2G30850, AT2G30942, AT2G30945,
AT2G30960, AT2G30985, AT2G31018, AT2G31110, AT2G31335, AT2G31390, AT2G31440, AT2G31550, AT2G31560, AT2G31710, AT2G31725, AT2G31920, AT2G31930, AT2G32030, AT2G32070, AT2G32130, AT2G32320, AT2G32380, AT2G32470, AT2G32520, AT2G32600, AT2G32645, AT2G32650, AT2G32820, AT2G32880,
AT2G33090, AT2G33160, AT2G33180, AT2G33200, AT2G33280, AT2G33300, AT2G33370, AT2G33650, AT2G33690, AT2G33780, AT2G33793, AT2G33796, AT2G33855, AT2G33950, AT2G34010, AT2G34030, AT2G34080, AT2G34170, AT2G34185, AT2G34224, AT2G34230, AT2G34290, AT2G34300, AT2G34330, AT2G34355,
AT2G34357, AT2G34380, AT2G34530, AT2G34540, AT2G34580, AT2G34610, AT2G34655, AT2G34670, AT2G34820, AT2G34890, AT2G34970, AT2G35070, AT2G35080, AT2G35090, AT2G35215, AT2G35360, AT2G35410, AT2G35420, AT2G35430, AT2G35460, AT2G35470, AT2G35490, AT2G35580, AT2G35585, AT2G35733,
AT2G35738, AT2G35900, AT2G35945, AT2G36130, AT2G36200, AT2G36261, AT2G36300, AT2G36350, AT2G36355, AT2G36430, AT2G36500, AT2G36570, AT2G36600, AT2G36630, AT2G36632, AT2G36780, AT2G36930, AT2G36950, AT2G36970, AT2G37030, AT2G37070, AT2G37100, AT2G37110, AT2G37150, AT2G37160,
AT2G37195, AT2G37440, AT2G37500, AT2G37540, AT2G37600, AT2G37660, AT2G37780, AT2G38025, AT2G38030, AT2G38100, AT2G38250, AT2G38350, AT2G38380, AT2G38390, AT2G38570, AT2G38580, AT2G38590, AT2G38640, AT2G38690, AT2G38710, AT2G38790, AT2G38823, AT2G38900, AT2G39040, AT2G39260,
AT2G39270, AT2G39630, AT2G39650, AT2G39725, AT2G39750, AT2G39782, AT2G39855, AT2G39870, AT2G39920, AT2G40081, AT2G40130, AT2G40205, AT2G40250, AT2G40260, AT2G40390, AT2G40450, AT2G40590, AT2G40765, AT2G40910, AT2G40990, AT2G41080, AT2G41082, AT2G41090, AT2G41150, AT2G41170,
AT2G41178, AT2G41231, AT2G41360, AT2G41470, AT2G41473, AT2G41475, AT2G41600, AT2G41610, AT2G41620, AT2G41820, AT2G42170, AT2G42180, AT2G42190, AT2G42247, AT2G42320, AT2G42370, AT2G42388, AT2G42450, AT2G42470, AT2G42480, AT2G42485, AT2G42650, AT2G42670, AT2G42710, AT2G42750,
AT2G42910, AT2G42920, AT2G42930, AT2G42980, AT2G43030, AT2G43120, AT2G43180, AT2G43230, AT2G43240, AT2G43320, AT2G43340, AT2G43390, AT2G43450, AT2G43700, AT2G43860, AT2G43890, AT2G43960, AT2G44020, AT2G44030, AT2G44070, AT2G44120, AT2G44130, AT2G44175, AT2G44198, AT2G44255,
AT2G44360, AT2G44390, AT2G44400, AT2G44580, AT2G44730, AT2G44735, AT2G44770, AT2G44830, AT2G44925, AT2G44930, AT2G44940, AT2G45010, AT2G45020, AT2G45040, AT2G45100, AT2G45406, AT2G45460, AT2G45520, AT2G45530, AT2G45590, AT2G45670, AT2G45685, AT2G45860, AT2G45920, AT2G45990,
AT2G46140, AT2G46170, AT2G46190, AT2G46230, AT2G46290, AT2G46300, AT2G46308, AT2G46375, AT2G46490, AT2G46495, AT2G46560, AT2G46567, AT2G46620, AT2G46630, AT2G46670, AT2G46735, AT2G46940, AT2G46995, AT2G47120, AT2G47210, AT2G47390, AT2G47560, AT2G47570, AT2G47680, AT2G47690,
AT2G47710, AT2G47720, AT2G47790, AT2G47880, AT2G47890, AT2G48075, AT2G48080, AT2G48121, AT2G48130, AT3G01030, AT3G01060, AT3G01190, AT3G01202, AT3G01250, AT3G01313, AT3G01316, AT3G01322, AT3G01324, AT3G01329, AT3G01360, AT3G01430, AT3G01435, AT3G01450, AT3G01472, AT3G01513,
AT3G01560, AT3G01570, AT3G01572, AT3G01580, AT3G01740, AT3G01760, AT3G01920, AT3G01961, AT3G01980, AT3G02030, AT3G02100, AT3G02125, AT3G02280, AT3G02290, AT3G02315, AT3G02320, AT3G02370, AT3G02590, AT3G02630, AT3G02650, AT3G02670, AT3G02750, AT3G02770, AT3G02790, AT3G02900,
AT3G02930, AT3G02960, AT3G03040, AT3G03070, AT3G03230, AT3G03270, AT3G03405, AT3G03460, AT3G03500, AT3G03510, AT3G03610, AT3G03773, AT3G03847, AT3G03852, AT3G03870, AT3G03890, AT3G03940, AT3G04050, AT3G04150, AT3G04200, AT3G04250, AT3G04270, AT3G04310, AT3G04320, AT3G04350,
AT3G04470, AT3G04480, AT3G04485, AT3G04490, AT3G04560, AT3G04590, AT3G04600, AT3G04660, AT3G04820, AT3G04855, AT3G05060, AT3G05070, AT3G05080, AT3G05130, AT3G05150, AT3G05155, AT3G05160, AT3G05170, AT3G05193, AT3G05220, AT3G05270, AT3G05280, AT3G05320, AT3G05327, AT3G05350,
AT3G05390, AT3G05440, AT3G05450, AT3G05460, AT3G05470, AT3G05602, AT3G05725, AT3G05746, AT3G05830, AT3G05835, AT3G05858, AT3G05905, AT3G05910, AT3G05935, AT3G05950, AT3G05990, AT3G06000, AT3G06090, AT3G06142, AT3G06220, AT3G06240, AT3G06280, AT3G06330, AT3G06460, AT3G06570,
AT3G06640, AT3G06700, AT3G06750, AT3G06920, AT3G07025, AT3G07070, AT3G07115, AT3G07190, AT3G07195, AT3G07310, AT3G07510, AT3G07530, AT3G07540, AT3G07570, AT3G07810, AT3G07890, AT3G07900, AT3G07920, AT3G07930, AT3G07940, AT3G08000, AT3G08530, AT3G08610, AT3G08620, AT3G08670,
AT3G08680, AT3G08943, AT3G08947, AT3G08960, AT3G09000, AT3G09010, AT3G09120, AT3G09130, AT3G09160, AT3G09190, AT3G09310, AT3G09320, AT3G09340, AT3G09405, AT3G09410, AT3G09430, AT3G09510, AT3G09540, AT3G09550, AT3G09570, AT3G09800, AT3G09863, AT3G09870, AT3G09930, AT3G09980,
AT3G10060, AT3G10080, AT3G10320, AT3G10350, AT3G10460, AT3G10526, AT3G10580, AT3G10585, AT3G10590, AT3G10680, AT3G10720, AT3G10750, AT3G10815, AT3G10820, AT3G10880, AT3G10980, AT3G10986, AT3G11100, AT3G11250, AT3G11285, AT3G11350, AT3G11380, AT3G11385, AT3G11395, AT3G11405,
AT3G11415, AT3G11490, AT3G11510, AT3G11560, AT3G11580, AT3G11590, AT3G11600, AT3G11740, AT3G12100, AT3G12150, AT3G12190, AT3G12410, AT3G12420, AT3G12440, AT3G12470, AT3G12510, AT3G12540, AT3G12545, AT3G12640, AT3G12775, AT3G12850, AT3G12860, AT3G12870, AT3G12880, AT3G12955,
AT3G13000, AT3G13010, AT3G13020, AT3G13030, AT3G13210, AT3G13230, AT3G13350, AT3G13432, AT3G13500, AT3G13525, AT3G13600, AT3G13680, AT3G13770, AT3G13857, AT3G13882, AT3G14060, AT3G14120, AT3G14170, AT3G14200, AT3G14220, AT3G14240, AT3G14360, AT3G14395, AT3G14470, AT3G14490,
AT3G14560, AT3G14580, AT3G14595, AT3G14710, AT3G14855, AT3G14970, AT3G15040, AT3G15055, AT3G15111, AT3G15180, AT3G15220, AT3G15240, AT3G15280, AT3G15290, AT3G15350, AT3G15420, AT3G15430, AT3G15480, AT3G15534, AT3G15680, AT3G15770, AT3G15810, AT3G15860, AT3G15920, AT3G15960,
AT3G16175, AT3G16350, AT3G16510, AT3G16600, AT3G16650, AT3G16680, AT3G16710, AT3G16712, AT3G16750, AT3G16760, AT3G16780, AT3G16851, AT3G16880, AT3G16940, AT3G16990, AT3G17060, AT3G17100, AT3G17155, AT3G17270, AT3G17365, AT3G17370, AT3G17380, AT3G17400, AT3G17410, AT3G17490,
AT3G17530, AT3G17620, AT3G17626, AT3G17640, AT3G17680, AT3G17770, AT3G17780, AT3G17800, AT3G17890, AT3G17900, AT3G17920, AT3G18120, AT3G18180, AT3G18240, AT3G18250, AT3G18530, AT3G18670, AT3G18680, AT3G18840, AT3G18950, AT3G19000, AT3G19230, AT3G19235, AT3G19240, AT3G19300,
AT3G19320, AT3G19330, AT3G19340, AT3G19370, AT3G19430, AT3G19480, AT3G19508, AT3G19530, AT3G19615, AT3G19620, AT3G19630, AT3G19790, AT3G19940, AT3G19990, AT3G20015, AT3G20160, AT3G20200, AT3G20220, AT3G20280, AT3G20430, AT3G20680, AT3G20690, AT3G20710, AT3G20720, AT3G20760,
AT3G20790, AT3G20820, AT3G20850, AT3G21120, AT3G21130, AT3G21310, AT3G21330, AT3G21338, AT3G21400, AT3G21570, AT3G21600, AT3G21610, AT3G21650, AT3G21660, AT3G21670, AT3G21781, AT3G21790, AT3G22030, AT3G22060, AT3G22072, AT3G22080, AT3G22180, AT3G22350, AT3G22440, AT3G22470,
AT3G22510, AT3G22550, AT3G22570, AT3G22580, AT3G22600, AT3G22620, AT3G22690, AT3G22700, AT3G22720, AT3G22723, AT3G22770, AT3G22800, AT3G22850, AT3G22961, AT3G22980, AT3G23172, AT3G23245, AT3G23270, AT3G23310, AT3G23330, AT3G23360, AT3G23420, AT3G23510, AT3G23660, AT3G23690,
AT3G23760, AT3G23770, AT3G23930, AT3G24030, AT3G24060, AT3G24065, AT3G24210, AT3G24255, AT3G24260, AT3G24450, AT3G24542, AT3G24710, AT3G24750, AT3G24780, AT3G24820, AT3G24840, AT3G24850, AT3G25014, AT3G25221, AT3G25270, AT3G25545, AT3G25550, AT3G25577, AT3G25580, AT3G25590,
AT3G25597, AT3G26010, AT3G26050, AT3G26080, AT3G26140, AT3G26380, AT3G26540, AT3G26580, AT3G26616, AT3G26670, AT3G26720, AT3G26730, AT3G26782, AT3G26880, AT3G26960, AT3G27027, AT3G27050, AT3G27090, AT3G27110, AT3G27150, AT3G27200, AT3G27210, AT3G27230, AT3G27331, AT3G27390,
AT3G27600, AT3G27630, AT3G27640, AT3G27770, AT3G27860, AT3G27865, AT3G27900, AT3G28170, AT3G28230, AT3G28270, AT3G28420, AT3G28510, AT3G28540, AT3G28550, AT3G28570, AT3G28580, AT3G28610, AT3G28695, AT3G28790, AT3G28830, AT3G28900, AT3G28918, AT3G28980, AT3G29034, AT3G29230,
AT3G29240, AT3G29255, AT3G29300, AT3G29310, AT3G29340, AT3G29431, AT3G29720, AT3G29830, AT3G30580, AT3G30705, AT3G32896, AT3G32905, AT3G32940, AT3G36659, AT3G41762, AT3G41768, AT3G42150, AT3G42180, AT3G42390, AT3G42628, AT3G42630, AT3G42723, AT3G42770, AT3G43110, AT3G43120,
AT3G43250, AT3G43402, AT3G43430, AT3G43431, AT3G43500, AT3G43623, AT3G43750, AT3G43829, AT3G43910, AT3G43930, AT3G43940, AT3G43950, AT3G43970, AT3G44006, AT3G44080, AT3G44220, AT3G44240, AT3G44400, AT3G44510, AT3G44590, AT3G44620, AT3G44700, AT3G44755, AT3G44760, AT3G44765,
AT3G44783, AT3G44810, AT3G45040, AT3G45190, AT3G45210, AT3G45220, AT3G45230, AT3G45243, AT3G45310, AT3G45320, AT3G45330, AT3G45390, AT3G45400, AT3G45430, AT3G45440, AT3G45460, AT3G45480, AT3G45500, AT3G45510, AT3G45540, AT3G45670, AT3G45680, AT3G45710, AT3G45730, AT3G45740,
AT3G45820, AT3G45830, AT3G45850, AT3G45880, AT3G45910, AT3G45940, AT3G45950, AT3G45955, AT3G45965, AT3G46070, AT3G46260, AT3G46300, AT3G46360, AT3G46500, AT3G46690, AT3G46720, AT3G46750, AT3G46760, AT3G46800, AT3G46870, AT3G46890, AT3G46901, AT3G46920, AT3G46930, AT3G46950,
AT3G47040, AT3G47180, AT3G47400, AT3G47540, AT3G47590, AT3G47610, AT3G47660, AT3G47800, AT3G48020, AT3G48120, AT3G48210, AT3G48220, AT3G48237, AT3G48240, AT3G48275, AT3G48298, AT3G48344, AT3G48346, AT3G48390, AT3G48425, AT3G48450, AT3G48790, AT3G48800, AT3G48860, AT3G48880,
AT3G48940, AT3G48960, AT3G49051, AT3G49055, AT3G49060, AT3G49150, AT3G49190, AT3G49210, AT3G49230, AT3G49300, AT3G49305, AT3G49320, AT3G49330, AT3G49400, AT3G49420, AT3G49540, AT3G49650, AT3G49668, AT3G49730, AT3G49796, AT3G49840, AT3G49950, AT3G49970, AT3G50040, AT3G50210,
AT3G50290, AT3G50400, AT3G50430, AT3G50674, AT3G50695, AT3G50710, AT3G50720, AT3G50751, AT3G50835, AT3G50840, AT3G50845, AT3G50860, AT3G50895, AT3G50910, AT3G50990, AT3G51050, AT3G51140, AT3G51200, AT3G51220, AT3G51265, AT3G51270, AT3G51320, AT3G51325, AT3G51360, AT3G51410,
AT3G51470, AT3G51580, AT3G51632, AT3G51670, AT3G51720, AT3G51760, AT3G51890, AT3G52040, AT3G52110, AT3G52120, AT3G52155, AT3G52240, AT3G52302, AT3G52345, AT3G52350, AT3G52561, AT3G52605, AT3G52620, AT3G52630, AT3G52690, AT3G52700, AT3G52748, AT3G52860, AT3G52870, AT3G53010,
AT3G53040, AT3G53065, AT3G53080, AT3G53170, AT3G53320, AT3G53365, AT3G53400, AT3G53402, AT3G53440, AT3G53550, AT3G53600, AT3G53650, AT3G53730, AT3G53810, AT3G53870, AT3G53980, AT3G54000, AT3G54060, AT3G54070, AT3G54120, AT3G54130, AT3G54250, AT3G54310, AT3G54440, AT3G54450,
AT3G54460, AT3G54680, AT3G54740, AT3G54760, AT3G54804, AT3G55050, AT3G55140, AT3G55190, AT3G55540, AT3G55640, AT3G55680, AT3G55700, AT3G55710, AT3G55760, AT3G55810, AT3G55920, AT3G55930, AT3G55940, AT3G56050, AT3G56080, AT3G56085, AT3G56180, AT3G56200, AT3G56230, AT3G56250,
AT3G56310, AT3G56350, AT3G56360, AT3G56410, AT3G56480, AT3G56510, AT3G56760, AT3G56790, AT3G56810, AT3G56891, AT3G56900, AT3G57000, AT3G57020, AT3G57170, AT3G57210, AT3G57220, AT3G57310, AT3G57320, AT3G57340, AT3G57350, AT3G57360, AT3G57370, AT3G57380, AT3G57450, AT3G57460,
AT3G57540, AT3G57570, AT3G57640, AT3G57680, AT3G57720, AT3G57790, AT3G57800, AT3G57850, AT3G57930, AT3G57940, AT3G57950, AT3G57958, AT3G57960, AT3G57965, AT3G57970, AT3G58020, AT3G58210, AT3G58220, AT3G58250, AT3G58270, AT3G58280, AT3G58340, AT3G58400, AT3G58420, AT3G58550,
AT3G58600, AT3G58610, AT3G58760, AT3G58820, AT3G58877, AT3G58880, AT3G58890, AT3G59052, AT3G59110, AT3G59130, AT3G59170, AT3G59180, AT3G59210, AT3G59240, AT3G59250, AT3G59260, AT3G59270, AT3G59390, AT3G59480, AT3G59510, AT3G59740, AT3G59765, AT3G60050, AT3G60075, AT3G60090,
AT3G60110, AT3G60328, AT3G60340, AT3G60410, AT3G60420, AT3G60470, AT3G60560, AT3G60580, AT3G61010, AT3G61035, AT3G61090, AT3G61290, AT3G61310, AT3G61320, AT3G61389, AT3G61390, AT3G61540, AT3G61610, AT3G61678, AT3G61680, AT3G61750, AT3G61755, AT3G61947, AT3G61960, AT3G62097,
AT3G62120, AT3G62200, AT3G62220, AT3G62310, AT3G62422, AT3G62590, AT3G62620, AT3G62630, AT3G62850, AT3G62860, AT3G62920, AT3G63040, AT3G63050, AT3G63220, AT3G63230, AT3G63290, AT3G63320, AT3G63360, AT4G00005, AT4G00040, AT4G00232, AT4G00234, AT4G00280, AT4G00315, AT4G00520,
AT4G00525, AT4G00590, AT4G00700, AT4G00780, AT4G00870, AT4G00893, AT4G00920, AT4G01040, AT4G01180, AT4G01230, AT4G01260, AT4G01270, AT4G01335, AT4G01380, AT4G01533, AT4G01535, AT4G01610, AT4G01670, AT4G01700, AT4G01703, AT4G01735, AT4G01740, AT4G01760, AT4G01883, AT4G01925,
AT4G02100, AT4G02110, AT4G02140, AT4G02170, AT4G02190, AT4G02220, AT4G02230, AT4G02310, AT4G02320, AT4G02325, AT4G02425, AT4G02620, AT4G02655, AT4G02740, AT4G02880, AT4G02950, AT4G03010, AT4G03030, AT4G03113, AT4G03120, AT4G03200, AT4G03220, AT4G03285, AT4G03290, AT4G03292,
AT4G03360, AT4G03370, AT4G03435, AT4G03450, AT4G03500, AT4G03505, AT4G03590, AT4G03600, AT4G03610, AT4G03630, AT4G03635, AT4G03965, AT4G04090, AT4G04404, AT4G04601, AT4G04614, AT4G04680, AT4G04690, AT4G04790, AT4G04957, AT4G04980, AT4G05170, AT4G05240, AT4G05250, AT4G05260,
AT4G05265, AT4G05270, AT4G05380, AT4G05470, AT4G05494, AT4G05497, AT4G05523, AT4G06599, AT4G06701, AT4G07820, AT4G08176, AT4G08210, AT4G08280, AT4G08351, AT4G08370, AT4G08395, AT4G08520, AT4G08640, AT4G08730, AT4G08740, AT4G08940, AT4G09040, AT4G09100, AT4G09110, AT4G09120

Regulon: NAC073 binding targets
Family: NAC
Product: NAC domain containing protein 73
GEO sample: GSM1925597
